Mycobacterium tuberculosis H37Rv: curated Gene Ontology annotations (part 8 of 12)
Source: UniProt-GOA
Evidence codes: EXP inferred from experiment; HDA high-throughput direct assay; HEP high-throughput expression pattern; IC inferred by curator; IDA direct assay; IEP expression pattern; IGC genomic context; IGI genetic interaction; IMP mutant phenotype; IPI physical interaction; ISS sequence or structural similarity; NAS non-traceable author statement; TAS traceable author statement

plasma membrane (cellular component, GO:0005886)
- fusA (Elongation factor G): located in, HDA PMID:14532352
- inhA: located in, HDA PMID:14532352
- pgsA1: located in, EXP PMID:31098408
- nrdZ (Vitamin B12-dependent ribonucleoside-diphosphate reductase): located in, HDA PMID:14532352
- Rv1101c (Putative transport protein Rv1101c): located in, HDA PMID:15952732
- Rv3888c (Probable conserved membrane protein): located in, HDA PMID:14532352
- Rv1342c (Uncharacterized protein Rv1342c): located in, HDA PMID:15952732
- Rv2560 (Uncharacterized protein Rv2560): located in, IDA PMID:18005255
- desA2: located in, HDA PMID:14532352
- prcB: located in, HDA PMID:14532352
- Rv3193c: located in, HDA PMID:14532352; located in, HDA PMID:15952732
- ilvA (L-threonine dehydratase biosynthetic IlvA): located in, HDA PMID:14532352
- mdh: located in, HDA PMID:14532352
- pafA: located in, HDA PMID:14532352
- fadE36 (Aminoglycoside phosphotransferase domain-containing protein): located in, HDA PMID:14532352
- fadD2 (Long-chain-fatty-acid--CoA ligase FadD13): located in, HDA PMID:14532352
- accD4: located in, HDA PMID:14532352
- devR: located in, HDA PMID:14532352
- aftA: located in, EXP PMID:16595677
- fadA (Putative acyltransferase Rv0859): located in, HDA PMID:14532352
- Rv3269 (Conserved protein): located in, HDA PMID:14532352
- argG (Argininosuccinate synthase): located in, HDA PMID:14532352
- pheT (Phenylalanine--tRNA ligase beta subunit): located in, HDA PMID:14532352
- glnR (Global nitrogen response regulator GlnR): located in, HDA PMID:14532352
- Rv0556 (Probable conserved transmembrane protein): located in, HDA PMID:14532352
- greA (Transcription elongation factor GreA): located in, HDA PMID:14532352
- katG: located in, HDA PMID:14532352
- ppk: located in, HDA PMID:14532352
- Rv3479 (Uncharacterized membrane protein Rv3479): located in, HDA PMID:15952732
- Rv0525 (Uncharacterized protein Rv0525): located in, HDA PMID:14532352
- acg (Putative NAD(P)H nitroreductase acg): located in, HDA PMID:14532352
- Rv1836c: located in, HDA PMID:15952732
- corA: located in, HDA PMID:15952732
- Rv2140c: located in, HDA PMID:14532352
- prcA: located in, HDA PMID:14532352
- rpsD (Small ribosomal subunit protein uS4): located in, HDA PMID:14532352
- htdX: located in, HDA PMID:14532352
- Rv1069c (Conserved protein): located in, HDA PMID:15952732
- Rv1220c (Probable O-methyltransferase Rv1220c): located in, HDA PMID:14532352
- fadE10 (Probable acyl-CoA dehydrogenase FadE10): located in, HDA PMID:14532352
- Rv0146 (Putative S-adenosyl-L-methionine-dependent methyltransferase Rv0146): located in, HDA PMID:14532352
- mpa: located in, HDA PMID:14532352
- sppA (Peptidase S49 domain-containing protein): located in, HDA PMID:14532352
- Rv2574 (Uncharacterized protein Rv2574): located in, HDA PMID:14532352
- glnA1: located in, HDA PMID:14532352
- lgt (Phosphatidylglycerol--prolipoprotein diacylglyceryl transferase): located in, HDA PMID:15952732
- PE_PGRS45: located in, EXP PMID:36448553
- ruvA: located in, HDA PMID:14532352
- trxA: located in, HDA PMID:14532352
- ggtB: located in, HDA PMID:14532352
- obg: located in, IDA PMID:21352546
- aceE: located in, HDA PMID:14532352
- tgs2: located in, HDA PMID:14532352
- kasA: located in, HDA PMID:14532352
- pepA: located in, HDA PMID:14532352
- pgk: located in, HDA PMID:14532352
- Rv2005c (Universal stress protein Rv2005c): located in, HDA PMID:14532352
- ppiA: located in, HDA PMID:14532352
- ilvC: located in, HDA PMID:14532352
- frr: located in, HDA PMID:14532352
- Rv3256c (Conserved protein): located in, HDA PMID:14532352
- Rv1978 (Methyltransferase domain-containing protein): located in, HDA PMID:14532352
- hip1: located in, IDA PMID:17428787; located in, HDA PMID:14532352; located in, EXP PMID:18172199
- fadD28: located in, HDA PMID:14532352
- hsaA: located in, HDA PMID:14532352
- fadD32: located in, HDA PMID:14532352
- zwf2 (Glucose-6-phosphate 1-dehydrogenase 2): located in, HDA PMID:14532352
- Rv0079 (Dormancy associated translation inhibitor): located in, HDA PMID:14532352
- Rv2006: located in, HDA PMID:14532352
- dhmA2: located in, HDA PMID:14532352
- Rv2405 (Conserved protein): located in, HDA PMID:14532352
- Rv3777 (Enoyl reductase (ER) domain-containing protein): located in, HDA PMID:14532352
- dagK: located in, HDA PMID:14532352
- Rv3200c (RCK N-terminal domain-containing protein): located in, HDA PMID:15952732
- dgt (Deoxyguanosinetriphosphate triphosphohydrolase-like protein): located in, HDA PMID:14532352
- Rv3773c (Conserved protein): located in, HDA PMID:14532352
- rplT (Large ribosomal subunit protein bL20): located in, HDA PMID:14532352
- Rv0954 (34 kDa antigenic protein homolog): located in, HDA PMID:15952732
- egtC (Gamma-glutamyl-hercynylcysteine sulfoxide hydrolase): located in, HDA PMID:14532352
- fadD21 (Putative fatty-acid--CoA ligase FadD21): located in, HDA PMID:14532352
- Rv1178 (Probable aminotransferase Rv1178): located in, HDA PMID:14532352
- Rv3816c (Phospholipid/glycerol acyltransferase domain-containing protein): located in, HDA PMID:14532352
- eccC5 (ESX-5 secretion system protein EccC5): located in, ISS
- Rv3732 (Conserved protein): located in, HDA PMID:15952732
- Rv2345 (UPF0603 protein Rv2345): located in, HDA PMID:14532352; located in, HDA PMID:15952732
- eccE5 (ESX-5 secretion system protein EccE5): located in, ISS
- menB: located in, HDA PMID:14532352
- hbhA: located in, HDA PMID:14532352
- Rv1977 (Peptidase M48 domain-containing protein): located in, HDA PMID:14532352
- mtcA1: located in, HDA PMID:14532352
- Rv2426c (AAA+ ATPase domain-containing protein): located in, HDA PMID:14532352
- rpsO (Small ribosomal subunit protein uS15): located in, HDA PMID:14532352
- secE (Protein translocase subunit SecE): located in, HDA PMID:15952732; located in, TAS
- qcrC (Cytochrome bc1 complex cytochrome c subunit): located in, HDA PMID:15952732
- rpsR2 (Small ribosomal subunit protein bS18B): located in, HDA PMID:14532352
- Rv0479c (Uncharacterized protein Rv0479c): located in, HDA PMID:14532352; located in, HDA PMID:15952732
- fadA4: located in, HDA PMID:14532352
- mfd (Transcription-repair-coupling factor): located in, HDA PMID:14532352
- Rv3030 (Probable S-adenosylmethionine-dependent methyltransferase Rv3030): located in, HDA PMID:14532352
- Rv0504c (UPF0336 protein Rv0504c): located in, HDA PMID:14532352
- rpsI (Small ribosomal subunit protein uS9): located in, HDA PMID:14532352
- arfA: located in, HDA PMID:15952732
- trpE: located in, HDA PMID:14532352
- Rv1410c: located in, IDA PMID:11181364; located in, HDA PMID:15952732
- espD: located in, HDA PMID:14532352
- nuoN: located in, HDA PMID:15952732
- Rv2298 (Uncharacterized oxidoreductase Rv2298): located in, HDA PMID:14532352
- umaA: located in, HDA PMID:14532352
- glfT2: located in, HDA PMID:14532352
- Rv3169 (Conserved protein): located in, HDA PMID:14532352
- secG (Probable protein-export membrane protein SecG): located in, TAS
- gltD (Glutamate synthase [NADPH] small chain): located in, HDA PMID:14532352
- ndkA: located in, HDA PMID:14532352
- Rv1869c: located in, HDA PMID:14532352
- cinA (CinA-like protein): located in, HDA PMID:14532352
- serS (Serine--tRNA ligase): located in, HDA PMID:14532352
- fadE24 (Probable acyl-CoA dehydrogenase FadE24): located in, HDA PMID:14532352
- lpqH: located in, HDA PMID:14532352; located in, EXP PMID:25041568
- rplF (Large ribosomal subunit protein uL6): located in, HDA PMID:14532352
- Rv2226 (Uncharacterized protein Rv2226): located in, HDA PMID:14532352
- accD5: located in, HDA PMID:14532352
- ettA: located in, HDA PMID:14532352
- PPE37 (PPE family protein PPE37): located in, EXP PMID:29362230
- Rv0238 (HTH tetR-type domain-containing protein): located in, HDA PMID:14532352
- Rv3401 (Uncharacterized glycosyl hydrolase Rv3401): located in, HDA PMID:14532352
- Rv1708: located in, HDA PMID:14532352
- eccD5 (ESX-5 secretion system protein EccD5): located in, HDA PMID:14532352; located in, ISS
- fbpB: located in, HDA PMID:14532352
- Rv2895c (Uncharacterized protein Rv2895c): located in, IDA PMID:18461140; located in, TAS
- pimE: located in, ISS
- eccA3: located in, HDA PMID:14532352
- Rv3807c (Decaprenylphosphoryl-5-phosphoribose phosphatase): located in, EXP PMID:24426166
- trpG (Anthranilate synthase component 2): located in, HDA PMID:14532352
- purH (Bifunctional purine biosynthesis protein PurH): located in, HDA PMID:14532352
- Rv1751 (FAD-binding domain-containing protein): located in, HDA PMID:14532352
- hspX: located in, IDA PMID:1563797; located in, HDA PMID:14532352
- cdh (Probable CDP-diacylglycerol pyrophosphatase): located in, HDA PMID:14532352
- fadB4 (Enoyl reductase (ER) domain-containing protein): located in, HDA PMID:14532352
- rplD (Large ribosomal subunit protein uL4): located in, HDA PMID:14532352
- Rv3850 (Conserved protein): located in, HDA PMID:14532352
- fadE2 (Probable acyl-CoA dehydrogenase FadE2): located in, HDA PMID:14532352
- glnB: located in, HDA PMID:14532352
- Rv1144 (Uncharacterized oxidoreductase Rv1144): located in, HDA PMID:14532352
- fasR (HTH-type transcriptional activator FasR): located in, HDA PMID:14532352
- mscL: located in, HDA PMID:14532352; located in, HDA PMID:15952732; located in, EXP PMID:23875651
- atpFH (ATP synthase subunit b-delta): located in, HDA PMID:14532352
- Rv0681 (Uncharacterized HTH-type transcriptional regulator Rv0681): located in, HDA PMID:14532352
- rplI (Large ribosomal subunit protein bL9): located in, HDA PMID:14532352
- bcp: located in, HDA PMID:14532352
- fabG3: located in, HDA PMID:14532352
- Rv1636 (Universal stress protein Rv1636): located in, HDA PMID:14532352
- bagA (ATPase BagA): located in, HDA PMID:14532352
- Rv2563: located in, HDA PMID:14532352; located in, HDA PMID:15952732
- prs: located in, HDA PMID:14532352
- Rv1513 (Methyltransferase FkbM domain-containing protein): located in, HDA PMID:14532352
- trkA (Trk system potassium uptake protein TrkA): located in, HDA PMID:14532352
- Rv2030c (Uncharacterized protein Rv2030c): located in, HDA PMID:14532352
- infB (Translation initiation factor IF-2): located in, HDA PMID:14532352
- secY: located in, TAS
- Rv3273: located in, HDA PMID:14532352; located in, HDA PMID:15952732
- cysQ: located in, HDA PMID:14532352; located in, TAS
- mce1B: located in, HDA PMID:14532352
- pknG: located in, IDA PMID:15186418
- rplN (Large ribosomal subunit protein uL14): located in, HDA PMID:14532352
- serC: located in, HDA PMID:14532352
- patA: located in, EXP PMID:12851411
- Rv1919c (Conserved protein): located in, HDA PMID:14532352
- glbO: located in, IDA PMID:11796724
- yidC (Membrane protein insertase YidC): located in, HDA PMID:15952732
- Rv2569c (Uncharacterized protein Rv2569c): located in, HDA PMID:14532352
- lppX: located in, HDA PMID:14532352; located in, EXP PMID:10678905
- pntAa (NAD(P) transhydrogenase subunit alpha part 1): located in, HDA PMID:14532352
- rplU (Large ribosomal subunit protein bL21): located in, HDA PMID:14532352
- desA3: located in, HDA PMID:14532352; located in, EXP PMID:14559907; located in, EXP PMID:17087501
- phoU1: located in, HDA PMID:14532352
- Rv0805: located in, EXP PMID:24970891; located in, EXP PMID:19801656
- cdd: located in, HDA PMID:14532352
- Rv1339 (Uncharacterized protein Rv1339): located in, HDA PMID:14532352
- atpC (ATP synthase epsilon chain): located in, HDA PMID:14532352
- oplA (Probable 5-oxoprolinase OplA (5-oxo-L-prolinase) (Pyroglutamase) (5-OPASE)): located in, HDA PMID:14532352
- Rv1480 (Uncharacterized protein Rv1480): located in, HDA PMID:14532352
- CBD2: located in, EXP PMID:37879252; located in, EXP PMID:33469941
- lpqL: located in, HDA PMID:14532352
- Rv1543 (Uncharacterized oxidoreductase Rv1543): located in, HDA PMID:14532352
- hrp1 (Hypoxic response protein 1): located in, HDA PMID:14532352
- Rv2613c: located in, HDA PMID:14532352
- Rv2782c (Uncharacterized zinc protease Rv2782c): located in, HDA PMID:14532352
- moxR1 (Chaperone MoxR1): located in, HDA PMID:14532352
- rpsP (Small ribosomal subunit protein bS16): located in, HDA PMID:14532352
- Rv0042c (HTH marR-type domain-containing protein): located in, HDA PMID:14532352
- ddn: located in, HDA PMID:14532352; located in, EXP PMID:16000731
- fadE15 (Broad-specificity linear acyl-CoA dehydrogenase FadE5): located in, HDA PMID:14532352
- korA (2-oxoglutarate oxidoreductase subunit KorA): located in, HDA PMID:14532352
- Rv2159c (Alkyl hydroperoxide reductase Rv2159c): located in, HDA PMID:14532352
- LysX2 (MprF-like domain protein Rv1619): located in, EXP PMID:35365094
- rpsM (Small ribosomal subunit protein uS13): located in, HDA PMID:14532352
- pstP: located in, HDA PMID:15952732
- vapB10 (Putative antitoxin VapB10): located in, HDA PMID:14532352
- glnA2: located in, HDA PMID:14532352
- Rv1060 (SRPBCC family protein): located in, HDA PMID:14532352
- atpG (ATP synthase gamma chain): located in, HDA PMID:14532352
- dlaT: located in, HDA PMID:14532352
- Rv0078 (HTH tetR-type domain-containing protein): located in, HDA PMID:14532352
- bpa: located in, HDA PMID:14532352
- Rv3304 (Conserved protein): located in, HDA PMID:14532352
- Rv2258c (S-adenosylmethionine-dependent methyltransferase Rv2258c): located in, HDA PMID:14532352
- ephD (Probable oxidoreductase EphD): located in, HDA PMID:14532352; located in, HDA PMID:15952732
- blaC: located in, HDA PMID:14532352; located in, NAS PMID:15699201
- hom: located in, HDA PMID:14532352
- menG (Demethylmenaquinone methyltransferase): located in, HDA PMID:14532352
- prrB: located in, HDA PMID:15952732
- rpsE (Small ribosomal subunit protein uS5): located in, HDA PMID:14532352
- pstS3: located in, IDA PMID:9139906
- thrS (Threonine--tRNA ligase): located in, HDA PMID:14532352
- moaB2 (MoaB/Mog domain-containing protein): located in, HDA PMID:14532352
- Rv1463: located in, HDA PMID:14532352
- cya: located in, IDA PMID:11431477; located in, EXP PMID:11447108
- pknD: located in, HDA PMID:14532352; located in, HDA PMID:15952732
- Rv1874 (Uncharacterized protein): located in, HDA PMID:14532352
- nuoG: located in, HDA PMID:14532352
- dapB: located in, HDA PMID:14532352
- iniC (Isoniazid-induced protein IniC): located in, HDA PMID:14532352
- murI: located in, HDA PMID:14532352
- acsA (Acetyl-coenzyme A synthetase): located in, HDA PMID:14532352
- Rv1428c (Phospholipid/glycerol acyltransferase domain-containing protein): located in, HDA PMID:14532352
- lucA (Lipid uptake coordinator A): located in, HDA PMID:15952732; located in, EXP PMID:28708968
- ctpA: located in, EXP PMID:25967101
- ctaC: located in, HDA PMID:14532352; located in, HDA PMID:15952732
- Rv0412c: located in, HDA PMID:15952732
- esxA: located in, HDA PMID:14532352
- Rv1769 (Conserved protein): located in, HDA PMID:14532352
- oppA: located in, HDA PMID:15952732
- dprE2 (Decaprenylphosphoryl-2-keto-beta-D-erythro-pentose reductase): located in, HDA PMID:14532352
- Rv1232c (CBS domain-containing protein): located in, HDA PMID:14532352
- tig: located in, HDA PMID:14532352
- prrA: located in, HDA PMID:14532352
- esxJ: located in, HDA PMID:14532352
- ideR: located in, HDA PMID:14532352
- ppa: located in, HDA PMID:14532352
- Rv2280: located in, HDA PMID:14532352
- Rv0540 (Glycosyltransferase involved in cell wall biogenesis): located in, HDA PMID:14532352
- Rv1279 (Uncharacterized GMC-type oxidoreductase Rv1279): located in, HDA PMID:14532352
- manA (mannose-6-phosphate isomerase): located in, HDA PMID:14532352
- ispD: located in, HDA PMID:14532352
- mmpL7: located in, HDA PMID:15952732; located in, TAS
- Rv3205c (Conserved protein): located in, HDA PMID:14532352
- vapC33 (Ribonuclease VapC33): located in, HDA PMID:14532352
- glpD2 (Glycerol-3-phosphate dehydrogenase 2): located in, HDA PMID:14532352
- gcvP (Probable glycine dehydrogenase (decarboxylating)): located in, HDA PMID:14532352
- aroG: located in, HDA PMID:14532352
- ahcY: located in, HDA PMID:14532352
- eccB5 (ESX-5 secretion system ATPase EccB5): located in, HDA PMID:14532352; located in, ISS
- pks2 (Phthioceranic/hydroxyphthioceranic acid synthase): located in, HDA PMID:14532352
- Rv0769 (Uncharacterized oxidoreductase Rv0769): located in, HDA PMID:14532352
- leuD (3-isopropylmalate dehydratase small subunit): located in, HDA PMID:14532352
- Rv1006 (Secreted protein): located in, HDA PMID:14532352
- Rv2951c (Phthiodiolone/phenolphthiodiolone dimycocerosates ketoreductase): located in, HDA PMID:14532352
- Rv2536: located in, HDA PMID:15952732
- Rv2219 (Uncharacterized protein Rv2219): located in, HDA PMID:15952732
- Rv3237c (RCK C-terminal domain-containing protein): located in, HDA PMID:14532352
- lppY (Probable conserved lipoprotein LppY): located in, HDA PMID:14532352
- lipE (Beta-lactamase-related domain-containing protein): located in, HDA PMID:14532352
- atpF (ATP synthase subunit b): located in, HDA PMID:14532352; located in, HDA PMID:15952732
- etfA (Electron transfer flavoprotein subunit alpha): located in, HDA PMID:14532352
- chsH3 (Enoyl-CoA hydratase ChsH3): located in, HDA PMID:14532352
- Rv3134c (Universal stress protein Rv3134c): located in, HDA PMID:14532352
- mmsA (methylmalonate-semialdehyde dehydrogenase (CoA acylating)): located in, HDA PMID:14532352
- folD: located in, HDA PMID:14532352
- RVBD_3720 (Probable fatty acid methyltransferase Rv3720): located in, HDA PMID:14532352
- eccE3 (ESX-3 secretion system protein EccE3): located in, HDA PMID:14532352; located in, HDA PMID:15952732; located in, ISS
- Rv2368c (PhoH-like protein): located in, HDA PMID:14532352
- cut5b: located in, EXP PMID:26177502
- nusG (Transcription termination/antitermination protein NusG): located in, HDA PMID:14532352
- Rv2161c (Luciferase-like domain-containing protein): located in, HDA PMID:14532352
- lipL: located in, EXP PMID:26398213
- glmS (Glutamine--fructose-6-phosphate aminotransferase [isomerizing]): located in, HDA PMID:14532352
- subI (Probable sulfate-binding lipoprotein SubI): located in, TAS
- nrdE: located in, HDA PMID:14532352
- htrA1 (Probable serine protease HtrA1): located in, HDA PMID:15952732
- rpsF (Small ribosomal subunit protein bS6): located in, HDA PMID:14532352
- irtA: located in, IDA PMID:18461140; located in, HDA PMID:14532352; located in, TAS
- asd: located in, HDA PMID:14532352
- Rv0439c (Probable dehydrogenase/reductase): located in, HDA PMID:14532352
- Rv3161c (Rieske domain-containing protein): located in, HDA PMID:14532352
- rpsQ (Small ribosomal subunit protein uS17): located in, HDA PMID:14532352
- fas: located in, HDA PMID:14532352
- mak: located in, HDA PMID:14532352
- ephG: located in, HDA PMID:14532352
- trpS (Tryptophan--tRNA ligase): located in, HDA PMID:14532352
- rimP (Ribosome maturation factor RimP): located in, HDA PMID:14532352
- Rv2959c (Rhamnosyl O-methyltransferase): located in, HDA PMID:14532352
- Rv0526: located in, HDA PMID:14532352
- serA: located in, HDA PMID:14532352
- pstS1: located in, IDA PMID:9139906; located in, HDA PMID:14532352
- Rv1676 (Uncharacterized protein): located in, HDA PMID:14532352
- Rv1476 (Membrane protein Rv1476): located in, HDA PMID:14532352
- hisS (Histidine--tRNA ligase): located in, HDA PMID:14532352
- fadE23 (Probable acyl-CoA dehydrogenase FadE23): located in, HDA PMID:14532352
- rplJ: located in, HDA PMID:14532352
- glgP (Glycogen phosphorylase): located in, HDA PMID:14532352
- carB (Carbamoyl phosphate synthase large chain): located in, HDA PMID:14532352
- pheS (Phenylalanine--tRNA ligase alpha subunit): located in, HDA PMID:14532352
- rpsG (Small ribosomal subunit protein uS7): located in, HDA PMID:14532352
- metE (5-methyltetrahydropteroyltriglutamate--homocysteine methyltransferase): located in, HDA PMID:14532352
- Rv1591: located in, HDA PMID:14532352; located in, HDA PMID:15952732
- gabT (4-aminobutyrate aminotransferase): located in, HDA PMID:14532352
- Rv0637: located in, HDA PMID:14532352
- pyrG: located in, HDA PMID:14532352
- accA3: located in, HDA PMID:14532352
- rfbE (ABC transporter domain-containing protein): located in, HDA PMID:14532352
- ahpC: located in, HDA PMID:14532352
- ileS: located in, HDA PMID:14532352
- fadA3: located in, HDA PMID:14532352
- frdA: located in, ISS
- Rv3726 (Alcohol dehydrogenase-like N-terminal domain-containing protein): located in, HDA PMID:14532352
- metB: located in, HDA PMID:14532352
- aac: located in, HDA PMID:14532352
- tuf: located in, HDA PMID:14532352
- secE2 (Calcium dodecin): located in, HDA PMID:14532352
- espG1: located in, HDA PMID:14532352
- fpg2: located in, HDA PMID:15525680
- bkdB: located in, HDA PMID:14532352
- pdtaR: located in, HDA PMID:14532352
- ppm1: located in, HDA PMID:14532352; located in, EXP PMID:12427759
- rip3 (Putative zinc metalloprotease Rip3): located in, HDA PMID:14532352; located in, HDA PMID:15952732
- rpsJ: located in, HDA PMID:14532352
- guaB1: located in, HDA PMID:14532352
- rpoB: located in, HDA PMID:14532352
- Rv0458 (Probable aldehyde dehydrogenase): located in, HDA PMID:14532352
- mqo (Probable malate:quinone oxidoreductase): located in, HDA PMID:14532352
- fumC: located in, HDA PMID:14532352
- Rv0177 (Probable conserved Mce associated protein): located in, HDA PMID:14532352
- Rv1507c (Uncharacterized protein Rv1507c): located in, HDA PMID:14532352
- fgd1: located in, HDA PMID:14532352
- pdxS: located in, HDA PMID:14532352
- fadB2: located in, HDA PMID:14532352
- guaB3: located in, HDA PMID:14532352
- pstB2: located in, HDA PMID:14532352
- lpqY: located in, IC PMID:35775983
- Rv3519 (Acetoacetate decarboxylase): located in, HDA PMID:14532352
- aspC: located in, HDA PMID:14532352
- devS: located in, HDA PMID:14532352
- lipG: located in, HDA PMID:14532352
- ftsQ: located in, HDA PMID:15952732
- Rv1871c (Conserved protein): located in, HDA PMID:14532352
- Rv3131 (Putative NAD(P)H nitroreductase Rv3131): located in, HDA PMID:14532352
- glyQS: located in, HDA PMID:14532352
- dnaK: located in, HDA PMID:14532352
- pmt (Polyprenol-phosphate-mannose--protein mannosyltransferase): located in, EXP PMID:16081738
- Rv2901c (Uncharacterized protein Rv2901c): located in, HDA PMID:14532352
- nadE: located in, HDA PMID:14532352
- ahpD: located in, HDA PMID:14532352
- gyrB: located in, HDA PMID:14532352
- fadE25 (Probable acyl-CoA dehydrogenase FadE25): located in, HDA PMID:14532352
- Rv1097c (Probable membrane glycine and proline rich protein): located in, HDA PMID:15952732
- cysT (Sulfate transport system permease protein CysT): located in, TAS
- mmpS3 (Probable transport accessory protein MmpS3): located in, HDA PMID:15952732
- Rv2113: located in, HDA PMID:15952732
- fadE5: located in, HDA PMID:14532352
- Rv3295 (HTH tetR-type domain-containing protein): located in, HDA PMID:14532352
- psd (Phosphatidylserine decarboxylase proenzyme): located in, HDA PMID:14532352
- garA: located in, HDA PMID:14532352
- fadE16 (Possible acyl-CoA dehydrogenase FadE16): located in, HDA PMID:14532352
- Rv0825c (HTH tetR-type domain-containing protein): located in, HDA PMID:14532352
- ogt (Methylated-DNA--protein-cysteine methyltransferase): located in, HDA PMID:14532352
- sigA: located in, HDA PMID:14532352
- lpqE: located in, HDA PMID:14532352
- cds1: located in, HDA PMID:14532352
- pknA: located in, IDA PMID:16256441
- mycP3: located in, IDA PMID:10974545; located in, HDA PMID:14532352; located in, HDA PMID:15952732
- Rv0200 (Possible conserved transmembrane protein): located in, HDA PMID:14532352
- Rv1920 (Phospholipid/glycerol acyltransferase domain-containing protein): located in, HDA PMID:14532352
- proC: located in, HDA PMID:14532352
- Rv0968 (Uncharacterized protein Rv0968): located in, HDA PMID:14532352
- bacA: located in, HDA PMID:15952732; located in, EXP PMID:32296172
- Rv2468c (Uncharacterized protein Rv2468c): located in, HDA PMID:14532352
- embA: located in, HDA PMID:15952732
- chp1 (SL1278 acyltransferase Chp1): located in, EXP PMID:22194604
- Rv1417: located in, HDA PMID:14532352
- rplC (Large ribosomal subunit protein uL3): located in, HDA PMID:14532352
- oppD (Oligopeptide transport ATP-binding protein OppD): located in, TAS
- pknF: located in, IDA PMID:11496007
- Rv1401: located in, EXP PMID:35314194
- Rv3778c (Uncharacterized protein Rv3778c): located in, HDA PMID:14532352
- ctpV (Probable copper-exporting P-type ATPase V): located in, HDA PMID:14532352; located in, HDA PMID:15952732
- Rv1458c (ABC transporter domain-containing protein): located in, HDA PMID:14532352
- PPE63: located in, EXP PMID:37156406
- grcC1: located in, HDA PMID:14532352
- dapA: located in, HDA PMID:14532352
- zwf1 (Glucose-6-phosphate 1-dehydrogenase 1): located in, HDA PMID:14532352
- Rv1481 (UPF0353 protein Rv1481): located in, HDA PMID:14532352; located in, HDA PMID:15952732
- rskA: located in, HDA PMID:14532352
- Rv1362c (Uncharacterized protein Rv1362c): located in, HDA PMID:14532352
- Rv0999: located in, HDA PMID:14532352
- lprF: located in, IDA PMID:12581360; located in, HDA PMID:14532352
- purQ (Phosphoribosylformylglycinamidine synthase subunit PurQ): located in, HDA PMID:14532352
- apt (Adenine phosphoribosyltransferase): located in, HDA PMID:14532352
- pntB (NAD(P) transhydrogenase subunit beta): located in, HDA PMID:14532352; located in, HDA PMID:15952732
- Rv0144 (HTH tetR-type domain-containing protein): located in, HDA PMID:14532352
- rmlA: located in, HDA PMID:14532352
- Rv1488: located in, HDA PMID:14532352
- Rv2971 (Aldo-keto reductase Rv2971): located in, HDA PMID:14532352
- Rv2091c (Uncharacterized protein Rv2091c): located in, HDA PMID:15952732
- ftsY: located in, HDA PMID:14532352
- Rv0120c (Elongation factor G-like protein): located in, HDA PMID:14532352
- rplA (Large ribosomal subunit protein uL1): located in, HDA PMID:14532352
- clpP1 (ATP-dependent Clp protease proteolytic subunit 1): located in, HDA PMID:14532352
- Rv1683 (Possible bifunctional enzyme long-chain acyl-CoA synthase and lipase): located in, HDA PMID:14532352
- trpD: located in, HDA PMID:14532352
- oppC (Oligopeptide transport system permease protein OppC): located in, EXP PMID:38548954; located in, TAS
- Rv1627c (Probable nonspecific lipid-transfer protein): located in, HDA PMID:14532352
- espL: located in, HDA PMID:14532352
- groEL2: located in, HDA PMID:14532352
- trpA (Tryptophan synthase alpha chain): located in, HDA PMID:14532352
- pyrB (Aspartate carbamoyltransferase catalytic subunit): located in, HDA PMID:14532352
- Rv1865c (Probable short-chain type dehydrogenase): located in, HDA PMID:14532352
- gmdA (GDP-mannose 4,6-dehydratase): located in, HDA PMID:14532352
- mmaA3: located in, HDA PMID:14532352
- gdh: located in, HDA PMID:14532352
- eccD3 (ESX-3 secretion system protein EccD3): located in, HDA PMID:14532352; located in, HDA PMID:15952732; located in, ISS
- sdhB (succinate dehydrogenase): located in, HDA PMID:14532352
- aroB: located in, HDA PMID:14532352
- gltB: located in, HDA PMID:14532352
- Rv0199: located in, HDA PMID:15952732
- gatB (Aspartyl/glutamyl-tRNA(Asn/Gln) amidotransferase subunit B): located in, HDA PMID:14532352
- dhmA1 (Haloalkane dehalogenase 1): located in, HDA PMID:14532352
- eccA1: located in, HDA PMID:14532352
- glnE: located in, HDA PMID:14532352
- qcrA (Cytochrome bc1 complex Rieske iron-sulfur subunit): located in, HDA PMID:14532352; located in, HDA PMID:15952732
- galE1 (UDP-glucose 4-epimerase): located in, HDA PMID:14532352
- sugC: located in, IC PMID:21118978
- Rv0227c (Probable conserved membrane protein): located in, HDA PMID:14532352; located in, HDA PMID:15952732
- Rv2952: located in, HDA PMID:14532352
- ribD (Riboflavin biosynthesis protein RibD): located in, HDA PMID:14532352
- echA17 (Probable enoyl-CoA hydratase EchA17): located in, HDA PMID:14532352
- lpdC: located in, HDA PMID:14532352
- Rv1593c (Nudix hydrolase domain-containing protein): located in, HDA PMID:14532352
- fba: located in, HDA PMID:14532352
- esxN: located in, HDA PMID:14532352
- phoP: located in, HDA PMID:14532352
- gltA2 (Citrate synthase 1): located in, HDA PMID:14532352
- fbpA: located in, HDA PMID:14532352
- nuoD (NADH-quinone oxidoreductase subunit D): located in, HDA PMID:14532352
- ctaD (Probable cytochrome c oxidase subunit 1): located in, HDA PMID:15952732
- adhC (NADP-dependent alcohol dehydrogenase C): located in, HDA PMID:14532352
- Rv1234 (General stress protein 17M-like domain-containing protein): located in, HDA PMID:14532352; located in, HDA PMID:15952732
- yrbE1A (Conserved integral membrane protein YrbE1A): located in, HDA PMID:14532352
- Rv2715 (Uncharacterized protein Rv2715): located in, HDA PMID:14532352
- secF (Protein translocase subunit SecF): located in, HDA PMID:14532352; located in, HDA PMID:15952732; located in, TAS
- opcA (OXPP cycle protein OpcA): located in, HDA PMID:14532352
- lprG: located in, HDA PMID:14532352; located in, EXP PMID:21762531
- Rv2129c (Ketoreductase domain-containing protein): located in, HDA PMID:14532352
- Rv3058c (HTH tetR-type domain-containing protein): located in, HDA PMID:14532352
- metK: located in, HDA PMID:14532352
- Rv2061c (Pyridoxamine 5'-phosphate oxidase N-terminal domain-containing protein): located in, HDA PMID:14532352
- Rv2042c (Nuclear transport factor 2 domain-containing protein): located in, HDA PMID:14532352
- pspA: located in, HDA PMID:14532352
- ilvX: located in, HDA PMID:14532352
- PPE68: located in, EXP PMID:15039340; located in, EXP PMID:14573626
- ephC (AB hydrolase-1 domain-containing protein): located in, HDA PMID:14532352
- Rv0044c (Luciferase-like domain-containing protein): located in, HDA PMID:14532352
- Rv0647c (Uncharacterized protein Rv0647c): located in, HDA PMID:14532352
- Rv0635: located in, HDA PMID:14532352
- Rv2326c (Uncharacterized ABC transporter ATP-binding protein Rv2326c): located in, HDA PMID:14532352; located in, HDA PMID:15952732
- mshB: located in, HDA PMID:14532352
- mmpL5: located in, HDA PMID:15952732
- Rv3040c (Nudix hydrolase domain-containing protein): located in, HDA PMID:14532352
- topA: located in, HDA PMID:14532352
- pknK: located in, IDA PMID:19251699
- fcoT: located in, HDA PMID:14532352
- pbpA: located in, IC PMID:29530985
- bfrB: located in, HDA PMID:14532352
- serB1 (Phosphoserine phosphatase SerB1): located in, HDA PMID:14532352; located in, HDA PMID:15952732
- Rv0075: located in, HDA PMID:14532352
- dnaE1 (DNA polymerase III subunit alpha): located in, HDA PMID:14532352
- Rv1856c (Putative oxidoreductase Rv1856c): located in, HDA PMID:14532352
- Rv0281 (Putative S-adenosyl-L-methionine-dependent methyltransferase Rv0281): located in, HDA PMID:14532352
- Rv2294 (Putative cystathionine beta-lyase): located in, HDA PMID:14532352
- echA21 (Possible enoyl-CoA hydratase EchA21 (Enoyl hydrase) (Unsaturated acyl-CoA hydratase) (Crotonase)): located in, HDA PMID:14532352
- esxO: located in, HDA PMID:14532352
- mihF: located in, HDA PMID:14532352
- Rv0149 (Enoyl reductase (ER) domain-containing protein): located in, HDA PMID:14532352
- Rv3691 (Uncharacterized membrane protein Rv3691): located in, HDA PMID:14532352
- lepB (Signal peptidase I): located in, HDA PMID:15952732
- cysW (ABC transmembrane type-1 domain-containing protein): located in, TAS
- Rv1780 (Conserved protein): located in, HDA PMID:14532352
- rpsS (Small ribosomal subunit protein uS19): located in, HDA PMID:14532352
- pgl (6-phosphogluconolactonase): located in, HDA PMID:14532352
- secA2: located in, HDA PMID:14532352; located in, TAS
- vapC10 (Ribonuclease VapC10): located in, HDA PMID:14532352
- dapF: located in, HDA PMID:14532352
- lldD (Putative L-lactate dehydrogenase): located in, HDA PMID:14532352
- chp2 (Diacyltrehalose acyltransferase Chp2): located in, EXP PMID:25124040; located in, EXP PMID:25331437
- Rv0007 (Uncharacterized protein Rv0007): located in, HDA PMID:15952732
- mshC: located in, HDA PMID:14532352
- mprA: located in, HDA PMID:14532352
- Rv1179c (Helicase ATP-binding domain-containing protein): located in, HDA PMID:14532352
- nusA: located in, HDA PMID:14532352
- rne: located in, HDA PMID:14532352
- drrB (Doxorubicin resistance ABC transporter permease protein DrrB): located in, IDA PMID:12057006
- pyk (Pyruvate kinase): located in, HDA PMID:14532352
- Rv1771: located in, HDA PMID:14532352
- rpsB (Small ribosomal subunit protein uS2): located in, HDA PMID:14532352
- Rv0830 (Putative S-adenosyl-L-methionine-dependent methyltransferase Rv0830): located in, HDA PMID:14532352
- rph (Ribonuclease PH): located in, HDA PMID:14532352
- Rv3090: located in, HDA PMID:14532352; located in, HDA PMID:15952732; located in, EXP PMID:36402348
- Rv3767c (Putative S-adenosyl-L-methionine-dependent methyltransferase Rv3767c): located in, HDA PMID:14532352
- mce1A: located in, IMP PMID:12438361
- ssb: located in, HDA PMID:14532352
- lprC (Possible lipoprotein LprC): located in, HDA PMID:14532352
- ask: located in, HDA PMID:14532352
- alaS (Alanine--tRNA ligase): located in, HDA PMID:14532352
- fadB (Probable fatty oxidation protein FadB): located in, HDA PMID:14532352
- rpsC (Small ribosomal subunit protein uS3): located in, HDA PMID:14532352
- mca: located in, HDA PMID:14532352
- Rv0175: located in, HDA PMID:15952732
- rplB (Large ribosomal subunit protein uL2): located in, HDA PMID:14532352
- kasB: located in, HDA PMID:14532352
- eccC3 (ESX-3 secretion system protein EccC3): located in, HDA PMID:14532352; located in, HDA PMID:15952732; located in, ISS
- Rv2409c (Transglutaminase-like domain-containing protein): located in, HDA PMID:14532352
- Rv2567 (Uncharacterized protein Rv2567): located in, HDA PMID:14532352
- hsp: located in, HDA PMID:14532352
- gabD2: located in, HDA PMID:14532352
- Rv2182c (Phospholipid/glycerol acyltransferase domain-containing protein): located in, HDA PMID:14532352
- tkt: located in, HDA PMID:14532352
- Rv1245c (Putative oxidoreductase SadH): located in, HDA PMID:14532352
- Rv0332 (Conserved protein): located in, HDA PMID:14532352
- pra: located in, HDA PMID:14532352
- sodB: located in, HDA PMID:14532352
- mpt83: located in, HDA PMID:14532352
- Rv0875c (Uncharacterized protein Rv0875c): located in, HDA PMID:14532352
- rplM (Large ribosomal subunit protein uL13): located in, HDA PMID:14532352
- Rv2624c (Universal stress protein Rv2624c): located in, HDA PMID:14532352
- Rv2325c (Uncharacterized protein Rv2325c): located in, HDA PMID:14532352
- Rv3920c (R3H domain-containing protein): located in, HDA PMID:14532352
- map-1: located in, HDA PMID:14532352
- yajC (Sec translocon accessory complex subunit YajC): located in, HDA PMID:14532352
- esxL: located in, HDA PMID:14532352
- Rv1086: located in, IDA PMID:10816587
- Rv0088 (Uncharacterized protein Rv0088): located in, HDA PMID:14532352
- ephF (AB hydrolase-1 domain-containing protein): located in, HDA PMID:14532352
- rplW (Large ribosomal subunit protein uL23): located in, HDA PMID:14532352
- Rv1324 (Uncharacterized protein Rv1324): located in, HDA PMID:14532352
- menA: located in, EXP PMID:30978223
- Rv2449c (Putative trans-acting enoyl reductase Rv2449c): located in, HDA PMID:14532352
- Rv0927c (Uncharacterized oxidoreductase Rv0927c): located in, HDA PMID:14532352
- Rv1265 (Uncharacterized protein Rv1265): located in, HDA PMID:14532352
- gpsA2 (Glycerol-3-phosphate dehydrogenase [NAD(P)+] 2): located in, HDA PMID:14532352
- Rv1914c (Uncharacterized protein): located in, HDA PMID:14532352
- fadA2 (Probable acetyl-CoA acyltransferase FadA2 (3-ketoacyl-CoA thiolase) (Beta-ketothiolase)): located in, HDA PMID:14532352
- ctpG (Probable cation-transporting ATPase G): located in, HDA PMID:14532352; located in, HDA PMID:15952732
- Rv3099c (Conserved protein): located in, HDA PMID:14532352
- arfC (Uncharacterized membrane protein ArfC): located in, HDA PMID:14532352; located in, ISS
- Rv3669 (Probable conserved transmembrane protein): located in, HDA PMID:15952732
- ftsH (ATP-dependent zinc metalloprotease FtsH): located in, IDA PMID:9729123; located in, HDA PMID:14532352
- sigK: located in, HDA PMID:14532352
- mkl (Probable ribonucleotide transport ATP-binding protein mkl): located in, HDA PMID:14532352
- nadC: located in, HDA PMID:14532352
- Rv1544 (Possible ketoacyl reductase): located in, HDA PMID:14532352
- bfr: located in, HDA PMID:14532352
- lprA: located in, HDA PMID:14532352
- XPB: located in, HDA PMID:14532352
- ethA: located in, IDA PMID:11823459
- rplP (Large ribosomal subunit protein uL16): located in, HDA PMID:14532352
- Rv1738 (Uncharacterized protein Rv1738): located in, HDA PMID:14532352
- pknI: located in, EXP PMID:16256441
- cmaA1: located in, HDA PMID:14532352
- Rv0831c (Conserved protein): located in, HDA PMID:14532352
- whiA (Probable cell division protein WhiA): located in, HDA PMID:14532352
- rho: located in, HDA PMID:14532352
- mmaA2: located in, HDA PMID:14532352
- Rv0148 (Putative short-chain type dehydrogenase/reductase Rv0148): located in, HDA PMID:14532352
- hns (Histone-like protein Rv3852): located in, EXP PMID:23396914; located in, EXP PMID:28559300
- lipM: located in, HDA PMID:14532352; located in, HDA PMID:15952732
- rplQ (Large ribosomal subunit protein bL17): located in, HDA PMID:14532352
- hsaD: located in, HDA PMID:14532352
- eccB3: located in, HDA PMID:14532352; located in, HDA PMID:15952732; located in, ISS
- Rv0038 (UPF0301 protein Rv0038): located in, HDA PMID:14532352
- rpoC: located in, HDA PMID:14532352
- fadE4 (Acyl-CoA dehydrogenase/oxidase C-terminal domain-containing protein): located in, HDA PMID:14532352
- Rv0207c (NYN domain-containing protein): located in, HDA PMID:14532352
- htpX: located in, HDA PMID:15952732
- Rv2616 (DUF1990 domain-containing protein): located in, HDA PMID:14532352
- dapD: located in, HDA PMID:14532352
- espR: located in, HDA PMID:14532352
- Rv1261c: located in, HDA PMID:14532352
- treS: located in, HDA PMID:14532352
- irtB: located in, IDA PMID:18461140; located in, TAS
- desA1 (Putative acyl-[acyl-carrier-protein] desaturase DesA1): located in, HDA PMID:14532352
- cysA1 (Putative thiosulfate sulfurtransferase): located in, HDA PMID:14532352
- dsbA: located in, HDA PMID:14532352
- polA (DNA polymerase I): located in, HDA PMID:14532352
- ispG (4-hydroxy-3-methylbut-2-en-1-yl diphosphate synthase (flavodoxin)): located in, HDA PMID:14532352
- ndhA: located in, HDA PMID:14532352; located in, EXP PMID:15767566
- mmcO: located in, EXP PMID:23772064
- pnp (Polyribonucleotide nucleotidyltransferase): located in, HDA PMID:14532352
- espH (ESX-1 secretion-associated protein EspH): located in, HDA PMID:14532352
- Rv3633 (Uncharacterized protein Rv3633): located in, HDA PMID:14532352
- mbtD (Carrier domain-containing protein): located in, HDA PMID:14532352
- esxB: located in, HDA PMID:14532352
- ctpF (Probable cation-transporting ATPase F): located in, HDA PMID:15952732
- hisG: located in, HDA PMID:14532352
- secA1: located in, HDA PMID:14532352; located in, TAS
- Rv1829 (Uncharacterized protein Rv1829): located in, HDA PMID:14532352
- Rv2623: located in, HDA PMID:14532352
- Rv2204c (Protein Rv2204c): located in, HDA PMID:14532352
- adoK: located in, HDA PMID:14532352
- Rv0072: located in, HDA PMID:14532352; located in, HDA PMID:15952732
- dprE1: located in, HDA PMID:14532352
- car (Carboxylic acid reductase): located in, HDA PMID:14532352
- omt (Probable O-methyltransferase Omt): located in, HDA PMID:14532352
- mhuD: located in, HDA PMID:14532352
- mabA: located in, HDA PMID:14532352
- pckG: located in, HDA PMID:14532352
- arcA (Arginine deiminase): located in, HDA PMID:14532352
- cfp32: located in, HDA PMID:14532352
- amiC (Putative amidase AmiC): located in, HDA PMID:14532352
- hupB: located in, HDA PMID:14532352
- ctpC: located in, HDA PMID:14532352; located in, EXP PMID:23482562
- virR: located in, EXP PMID:24248369
- Rv1770 (Peptidase M28 domain-containing protein): located in, HDA PMID:14532352
- lppI (Probable lipoprotein LppI): located in, HDA PMID:14532352
- Rv0566c (Nucleotide-binding protein Rv0566c): located in, HDA PMID:14532352
- Rv2028c (Universal stress protein Rv2028c): located in, HDA PMID:14532352
- lpqD: located in, HDA PMID:14532352
- cbs: located in, HDA PMID:14532352
- Rv3178: located in, ISS
- Rv0502 (Uncharacterized protein Rv0502): located in, HDA PMID:14532352
- Rv2953 (Trans-acting enoyl reductase): located in, HDA PMID:14532352
- qcrB (Cytochrome bc1 complex cytochrome b subunit): located in, HDA PMID:14532352; located in, HDA PMID:15952732
- Rv1194c (Conserved protein): located in, HDA PMID:14532352
- lprI: located in, EXP PMID:26589796
- Rv0147 (Aldehyde dehydrogenase): located in, HDA PMID:14532352
- Rv0180c: located in, HDA PMID:14532352; located in, HDA PMID:15952732
- ndh: located in, HDA PMID:15952732; located in, EXP PMID:15767566
- gap: located in, HDA PMID:14532352
- vapC46 (Ribonuclease VapC46): located in, HDA PMID:14532352
- zur: located in, HDA PMID:14532352
- acpM: located in, HDA PMID:14532352
- sucD (Succinate--CoA ligase [ADP-forming] subunit alpha): located in, HDA PMID:14532352
- atpB (ATP synthase subunit a): located in, HDA PMID:14532352; located in, HDA PMID:15952732
- pknH: located in, IDA PMID:15043876
- hemL (Glutamate-1-semialdehyde 2,1-aminomutase): located in, HDA PMID:14532352
- Rv0048c (Uncharacterized protein Rv0048c): located in, HDA PMID:14532352; located in, HDA PMID:15952732
- Rv0795 (Insertion element IS6110 uncharacterized 12.0 kDa protein): located in, HDA PMID:14532352
- Rv0247c (2Fe-2S ferredoxin-type domain-containing protein): located in, HDA PMID:14532352
- pstS2: located in, IDA PMID:9139906; located in, HDA PMID:14532352
- atpA (ATP synthase subunit alpha): located in, HDA PMID:14532352
- Rv0813c (Peroxynitrite isomerase 2): located in, HDA PMID:14532352
- pepD: located in, EXP PMID:21445360
- adk: located in, HDA PMID:14532352
- rpoA: located in, HDA PMID:14532352
- ftsZ: located in, HDA PMID:14532352
- fadD15: located in, HDA PMID:14532352
- secD (Protein translocase subunit SecD): located in, HDA PMID:15952732; located in, TAS
- atpD: located in, HDA PMID:14532352
- lsr2: located in, HDA PMID:14532352
- mmpS4 (Siderophore export accessory protein MmpS4): located in, EXP PMID:23431276
- ppk2: located in, IDA PMID:19843229
- iniA: located in, HDA PMID:14532352
- ilvD: located in, HDA PMID:14532352
- lpqN: located in, HDA PMID:14532352
- Rv2627c (Uncharacterized protein Rv2627c): located in, HDA PMID:14532352
- Rv1899c: located in, HDA PMID:14532352
- Rv0176 (RDD domain-containing protein): located in, HDA PMID:14532352
- rplE (Large ribosomal subunit protein uL5): located in, HDA PMID:14532352
- clpB (Chaperone protein ClpB): located in, HDA PMID:14532352
- espA: located in, HDA PMID:14532352
- dhaA: located in, HDA PMID:14532352
- Rv3716c (Nucleoid-associated protein Rv3716c): located in, HDA PMID:14532352
- Rv1546 (Uncharacterized protein Rv1546): located in, HDA PMID:14532352
- Rv0221: located in, HDA PMID:14532352
- nuoJ (NADH-quinone oxidoreductase subunit J): located in, HDA PMID:15952732
- wag31: located in, HDA PMID:14532352
- Rv0523c (Conserved protein): located in, HDA PMID:14532352
- rpsK (Small ribosomal subunit protein uS11): located in, HDA PMID:14532352
- Rv0481c (Uncharacterized protein Rv0481c): located in, HDA PMID:14532352
- Rv1404 (HTH marR-type domain-containing protein): located in, HDA PMID:14532352
- ald: located in, HDA PMID:14532352
- Rv0338c (4Fe-4S ferredoxin-type domain-containing protein): located in, HDA PMID:14532352; located in, HDA PMID:15952732
- Rv1106c: located in, HDA PMID:14532352
- Rv3127 (Uncharacterized protein Rv3127): located in, HDA PMID:14532352
- fhaB: located in, HDA PMID:14532352
- ilvH (Putative acetolactate synthase small subunit): located in, HDA PMID:14532352
- sseA (Putative thiosulfate sulfurtransferase SseA): located in, HDA PMID:14532352
- Rv0133 (N-acetyltransferase domain-containing protein): located in, HDA PMID:14532352
- uvrA: located in, HDA PMID:14532352
- groEL1: located in, HDA PMID:14532352
- Rv2629 (Uncharacterized protein Rv2629): located in, HDA PMID:14532352
- drrA: located in, IDA PMID:12057006
- argB (Acetylglutamate kinase): located in, HDA PMID:14532352
- Rv0699 (Uncharacterized protein): located in, HDA PMID:14532352
- oppB (Oligopeptide transport system permease protein OppB): located in, EXP PMID:38548954; located in, TAS
- Rv0248c (Probable succinate dehydrogenase [iron-sulfur subunit] (Succinic dehydrogenase)): located in, HDA PMID:14532352
- Rv0939 (Metallo-beta-lactamase domain-containing protein): located in, HDA PMID:14532352
- gnd2 (6-phosphogluconate dehydrogenase C-terminal domain-containing protein): located in, HDA PMID:14532352
- ttfA (Trehalose monomycolate transport factor A): located in, HDA PMID:14532352; located in, EXP PMID:40569428
- sodC: located in, IDA PMID:11563965; located in, HDA PMID:14532352; located in, TAS
- Rv1558: located in, HDA PMID:14532352
- Rv1056 (DUF427 domain-containing protein): located in, HDA PMID:14532352
- adhB (Alcohol dehydrogenase B): located in, HDA PMID:14532352
- Rv0508 (Uncharacterized protein Rv0508): located in, HDA PMID:14532352
- stf0: located in, HDA PMID:14532352
- Rv0435c (Conserved ATPase): located in, HDA PMID:14532352
- Rv0036c (Uncharacterized protein Rv0036c): located in, HDA PMID:14532352
- kdc (Alpha-keto-acid decarboxylase): located in, HDA PMID:14532352
- tesA: located in, HDA PMID:14532352
- Rv2054 (Dienelactone hydrolase domain-containing protein): located in, HDA PMID:14532352
- frdB: located in, ISS
- Rv3789 (Arabinogalactan biosynthesis recruiting protein Rv3789): located in, EXP PMID:25906160; located in, EXP PMID:26369580
- tpiA: located in, HDA PMID:14532352
- trmI: located in, HDA PMID:14532352
- hisN: located in, HDA PMID:14532352
- mmaA4: located in, HDA PMID:14532352
- cwsA: located in, HDA PMID:14532352; located in, HDA PMID:15952732
- wbbL: located in, HDA PMID:14532352
- Rv1996 (Universal stress protein Rv1996): located in, HDA PMID:14532352
- glcB: located in, HDA PMID:14532352
- Rv3218 (DAGKc domain-containing protein): located in, HDA PMID:14532352
- Rv1995 (Uncharacterized protein Rv1995): located in, HDA PMID:14532352
- phoH2: located in, HDA PMID:14532352
- infC (Translation initiation factor IF-3): located in, HDA PMID:14532352
- ftsE: located in, IDA PMID:16416128; located in, HDA PMID:14532352; located in, ISS
- mobA (Probable molybdenum cofactor guanylyltransferase): located in, HDA PMID:14532352
- tsf (Elongation factor Ts): located in, HDA PMID:14532352
- mmpS5: located in, EXP PMID:23431276
- Rv3485c (Ketoreductase domain-containing protein): located in, HDA PMID:14532352
- gpmA: located in, HDA PMID:14532352
- espG5: located in, HDA PMID:14532352
- ftsX: located in, HDA PMID:14532352; located in, HDA PMID:15952732
- cmaA2: located in, HDA PMID:14532352
- qor: located in, HDA PMID:14532352
- Rv2955c: located in, HDA PMID:14532352
- galU: located in, IDA PMID:18621545
- Rv2305 (Uncharacterized protein Rv2305): located in, HDA PMID:14532352
- htpG: located in, HDA PMID:14532352
- icd-2: located in, HDA PMID:14532352
- etfB (Electron transfer flavoprotein subunit beta): located in, HDA PMID:14532352
- chdC (Coproheme decarboxylase): located in, HDA PMID:14532352
- acn: located in, HDA PMID:14532352
- rplO (Large ribosomal subunit protein uL15): located in, HDA PMID:14532352
- Rv1825 (UPF0749 protein Rv1825): located in, HDA PMID:15952732
- mycP1: located in, IDA PMID:10974545; located in, IDA PMID:12366866
- aldC (Putative succinate-semialdehyde dehydrogenase [NADP(+)] 2): located in, HDA PMID:14532352
- pyrH: located in, HDA PMID:14532352
- csd: located in, HDA PMID:14532352
- Rv1109c (Uncharacterized protein Rv1109c): located in, HDA PMID:14532352
- cysA (Sulfate/thiosulfate import ATP-binding protein CysA): located in, TAS
- Rv2402: located in, HDA PMID:14532352
- dnaA: located in, EXP PMID:18296714
- clpP2: located in, HDA PMID:14532352
- crp: located in, HDA PMID:14532352
- leuS (Leucine--tRNA ligase): located in, HDA PMID:14532352
- gyrA: located in, HDA PMID:14532352
- groES: located in, HDA PMID:14532352
- fadE6 (Probable acyl-CoA dehydrogenase FadE6): located in, HDA PMID:14532352
- Rv0464c (Carboxymuconolactone decarboxylase-like domain-containing protein): located in, HDA PMID:14532352
- mtrA (DNA-binding response regulator MtrA): located in, HDA PMID:14532352
- otsA: located in, HDA PMID:14532352
- Rv0178: located in, HDA PMID:14532352; located in, HDA PMID:15952732
- rplS (Large ribosomal subunit protein bL19): located in, HDA PMID:14532352
- lipN: located in, HDA PMID:14532352
- Rv1118c (Conserved protein): located in, HDA PMID:14532352
- Rv1855c (Luciferase-like domain-containing protein): located in, HDA PMID:14532352
- Rv3224 (Possible iron-regulated short-chain dehydrogenase/reductase): located in, HDA PMID:14532352
- eno: located in, HDA PMID:14532352
- Rv3671c: located in, IDA PMID:18641659; located in, HDA PMID:15952732
- Rv2237 (Uncharacterized protein Rv2237): located in, HDA PMID:14532352
- clpC1: located in, HDA PMID:14532352
- Rv2216: located in, HDA PMID:14532352
- echA6 (Probable enoyl-CoA hydratase EchA6): located in, HDA PMID:14532352
- glgE: located in, HDA PMID:14532352
- Rv3806c: located in, HDA PMID:14532352; located in, HDA PMID:15952732; located in, EXP PMID:18310020
- glyA1: located in, HDA PMID:14532352
- Rv3520c (Putative coenzyme F420-dependent oxidoreductase Rv3520c): located in, HDA PMID:14532352
- Rv0361: located in, HDA PMID:15952732
- glfT1: located in, HDA PMID:14532352; located in, EXP PMID:16952951
- Rv0183: located in, HDA PMID:14532352
- Rv1443c (DUF8410 domain-containing protein): located in, HDA PMID:14532352
- mviN: located in, HDA PMID:14532352; located in, HDA PMID:15952732
- plsB (Glycerol-3-phosphate acyltransferase): located in, HDA PMID:14532352
- icd-1: located in, HDA PMID:14532352
- Rv1993c (Uncharacterized protein Rv1993c): located in, HDA PMID:14532352
- pimA: located in, IDA PMID:12068013; located in, ISS
- fecB: located in, HDA PMID:14532352
- sseC2 (Uncharacterized protein Rv0814c): located in, HDA PMID:14532352
- enc: located in, EXP PMID:9596740
- mycP2 (Mycosin-2): located in, IDA PMID:10974545; located in, HDA PMID:15952732
- mmpL3: located in, HDA PMID:15952732
- TB16.3 (Coenzyme Q-binding protein COQ10 START domain-containing protein): located in, HDA PMID:14532352
- PPE34: located in, EXP PMID:20837474
- cut4: located in, EXP PMID:17416658
- coaA: located in, HDA PMID:14532352
- rpsA (Small ribosomal subunit protein bS1): located in, HDA PMID:14532352
- lprJ: located in, IDA PMID:12581360
- pgi: located in, HDA PMID:14532352
- Rv0484c (Uncharacterized oxidoreductase Rv0484c): located in, HDA PMID:14532352
- helY (3'-5' RNA:RNA and RNA:DNA helicase HelY): located in, HDA PMID:14532352
- Rv1192 (Alpha/beta hydrolase): located in, HDA PMID:14532352
- rplL: located in, HDA PMID:14532352
- coaX: located in, HDA PMID:14532352
- Rv0187: located in, HDA PMID:14532352
- fadD13: located in, EXP PMID:22560731
- Rv0068 (Probable oxidoreductase): located in, HDA PMID:14532352
- Rv2597 (Uncharacterized protein Rv2597): located in, HDA PMID:14532352
- ppiB (Probable peptidyl-prolyl cis-trans isomerase B): located in, HDA PMID:14532352; located in, HDA PMID:15952732
- Rv1924c (TIGR02611 family protein): located in, HDA PMID:15952732
- uppS: located in, IDA PMID:10816587
- echA8 (Probable enoyl-CoA hydratase EchA8): located in, HDA PMID:14532352
- proA (Gamma-glutamyl phosphate reductase): located in, HDA PMID:14532352
